asphyxia neonatorum
Drosophila melanogaster, Alliance of Genome Resources disease annotations

A respiratory system disease that is characterized by deprivation of oxygen to a newborn infant that lasts long enough during the birth process to cause physical harm, usually to the brain.

Identifier: DOID:11088
Synonyms: asphyxia in liveborn infant; birth asphyxia; Perinatal Asphyxia; postnatal asphyxia
Parent terms: is a respiratory system disease; is a Asphyxia; is a Infant, Newborn, Diseases
Evidence codes: IEA electronic annotation

Associated genes (13):
- HnRNP-K (Heterogeneous nuclear ribonucleoprotein K): marker via orthology, IEA based on Hnrnpk (Rno)
- Xpd (Xeroderma pigmentosum D): marker via orthology, IEA based on Ercc2 (Rno)
- Gpxl (Glutathione peroxidase-like): marker via orthology, IEA based on GPX3 (Hsa)
- HtrA2 (HTRA2-related serine protease): marker via orthology, IEA based on Htra2 (Rno)
- GstT3 (Glutathione S transferase T3): implicated via orthology, IEA based on GSTT1 (Hsa)
- Osbp (Oxysterol binding protein): marker via orthology, IEA based on Osbp (Rno)
- ERp60 (Endoplasmic reticulum p60): marker via orthology, IEA based on Pdia3 (Rno)
- GstT2 (Glutathione S transferase T2): implicated via orthology, IEA based on GSTT1 (Hsa)
- XRCC1 (XRCC1): marker via orthology, IEA based on Xrcc1 (Rno)
- GstT1 (Glutathione S transferase T1): implicated via orthology, IEA based on GSTT1 (Hsa)
- hay (haywire): marker via orthology, IEA based on Ercc3 (Rno)
- GstT4 (Glutathione S transferase T4): implicated via orthology, IEA based on GSTT1 (Hsa)
- cert (ceramide transfer protein): marker via orthology, IEA based on Cert1 (Rno)
